# Striatum medium spiny neuron, Hypothalamus

Organism: Mus musculus
Source: CellMarker 2.0
Tissue: Hypothalamus
Condition: normal

Marker genes (1):
- Drd2 (dopamine receptor D2): review (PMID 32955435)

Papers: Genetic mapping of etiologic brain cell types for obesity. eLife 2020 (PMID 32955435)
